# response to curcumin

Organism: Rattus norvegicus
Source: Gene Ontology annotations
Aspect: biological process
Evidence codes: IDA direct assay; IEP expression pattern

Any process that results in a change in state or activity of a cell or an organism (in terms of movement, secretion, enzyme production, gene expression, etc.) as a result of a curcumin stimulus.

Genes annotated directly (6):
- Atp5f1b (ATP synthase F1 subunit beta): involved in, IEP PMID:26978516
- Itgam (integrin subunit alpha M): involved in, IEP PMID:30827313
- Opa1 (OPA1, mitochondrial dynamin like GTPase): involved in, IEP PMID:27801955
- Plcg1 (phospholipase C, gamma 1): involved in, IDA PMID:7812955
- Prkn (parkin RBR E3 ubiquitin protein ligase): involved in, IEP PMID:28698153
- Th (tyrosine hydroxylase): involved in, IEP PMID:20951685

Further genes annotated to more specific terms (4):
Sirt1, Ep300, Grin2b, Lrrk2

Identifier: GO:1904643
Parent terms: is a response to ether; is a response to ketone
Child terms with annotated genes: cellular response to curcumin (4)
